# canonical Wnt signaling pathway

Organism: Danio rerio
Source: ZFIN single-gene phenotypes, by affected structure or process
Aspect: biological process

A type of Wnt signaling pathway in which Wnt binding to its receptor on the surface of a target cell results in the by propagation of the molecular signals via beta-catenin, and end with a change in transcription of target genes. In this pathway, the activated receptor signals via downstream effectors that result in the inhibition of beta-catenin phosphorylation, thereby preventing degradation of beta-catenin. Stabilized beta-catenin can then accumulate and travel to the nucleus to trigger changes in transcription of target genes.

Genes whose perturbation gives this phenotype (22):
- cdkn2aip (CDKN2A interacting protein): (decreased process quality) TU + MO1-cdkn2aip ZDB-PUB-170419-3; (decreased process quality) cdkn2aip<cas009/cas009> ZDB-PUB-170419-3; (decreased process quality) ia4Tg + MO1-cdkn2aip ZDB-PUB-170419-3
- tcf7l2 (transcription factor 7 like 2): (decreased process quality) w25Tg + MO3-tcf7l2 + MO4-tp53 ZDB-PUB-101201-12; (decreased process quality) WT + MO3-tcf7l2 + MO4-tp53 ZDB-PUB-101201-12
- lbx2 (ladybird homeobox 2): (decreased occurrence) AB/TU + MO4-tp53 + MO6-lbx2 + MO7-lbx2 ZDB-PUB-141106-9; (decreased occurrence) AB/TU + MO4-tp53 + MO5-lbx2 + MO8-lbx2 ZDB-PUB-141106-9
- wif1 (wnt inhibitory factor 1): (increased occurrence) WT + MO2-wif1 ZDB-PUB-111027-35
- psen1 (presenilin 1): (disrupted) psen1<hu2547/hu2547> (TL) ZDB-PUB-130201-7
- wnt8a (wingless-type MMTV integration site family, member 8a): (decreased occurrence) AB/TU + MO2-wnt8a ZDB-PUB-141106-9; (decreased process quality) TU + MO1-wnt8a + MO2-wnt8a ZDB-PUB-170419-3
- nup62l (nucleoporin 62 like): (decreased process quality) AB + MO2-nup62l ZDB-PUB-150122-7
- nanog (nanog homeobox): (increased efficacy) WT + MO1-nanog ZDB-PUB-200724-27; (increased efficacy) nanog<ihb97/ihb97> ZDB-PUB-200724-27; (increased efficacy) nanog<ihb98/ihb98> ZDB-PUB-200724-27
- axin1 (axin 1): (increased occurrence) axin1<tm213/tm213> ZDB-PUB-120409-8
- ugdh (UDP-glucose 6-dehydrogenase): (increased process quality) ugdh<m310/m310> ZDB-PUB-140321-42
- fzd5 (frizzled class receptor 5): (disrupted) w25Tg + MO3-fzd5 ZDB-PUB-160226-12
- hmgb1a (high mobility group box 1a): (increased process quality) WT + MO3-hmgb1a ZDB-PUB-110518-55
- ttc19 (tetratricopeptide repeat domain 19): (decreased occurrence) ia4Tg + MO1-ttc19 ZDB-PUB-190822-12
- mllt10 (MLLT10 histone lysine methyltransferase DOT1L cofactor): (decreased process quality) w25Tg + MO1-mllt10 + MO4-tp53 ZDB-PUB-101201-12; (decreased process quality) w25Tg + MO2-mllt10 + MO4-tp53 ZDB-PUB-101201-12; (decreased process quality) WT + MO2-mllt10 + MO4-tp53 ZDB-PUB-101201-12; 1 more
- apc (APC regulator of WNT signaling pathway): (disrupted) apc<zf134/zf134>; w25Tg ZDB-PUB-090319-17; (decreased process quality) apc<hu745/hu745> ZDB-PUB-101201-12; (disrupted) apc<zf134/zf134> ZDB-PUB-090319-17
- hipk2 (homeodomain interacting protein kinase 2): (process quality) WT + MO3-hipk2 + MO4-tp53 ZDB-PUB-140828-6; (process quality) kyu2Tg + MO4-hipk2 + MO4-tp53 ZDB-PUB-140828-6; (process quality) WT + MO4-hipk2 + MO4-tp53 ZDB-PUB-140828-6; 1 more
- gba1 (glucosylceramidase beta 1): (decreased occurrence) gba1<sa1621/sa1621>; ia4Tg ZDB-PUB-141019-3; (decreased occurrence) ia4Tg + MO2-gba1 ZDB-PUB-141019-3
- dmxl2 (Dmx like 2): (decreased process quality) WT + MO1-dmxl2 + MO1-tp53 ZDB-PUB-140513-29
- dot1l (DOT1 like histone lysine methyltransferase): (decreased process quality) w25Tg + MO2-dot1l + MO4-tp53 ZDB-PUB-101201-12; (decreased process quality) WT + MO1-dot1l + MO4-tp53 ZDB-PUB-101201-12; (decreased process quality) WT + MO2-dot1l + MO4-tp53 ZDB-PUB-101201-12; 1 more
- fto (FTO alpha-ketoglutarate dependent dioxygenase): (disrupted) AB/TL + MO1-fto ZDB-PUB-140415-24
- bcs1l (BCS1 ubiquinol-cytochrome c reductase complex chaperone): (decreased occurrence) ia4Tg + MO1-bcs1l ZDB-PUB-190822-12
- tmem88a (transmembrane protein 88 a): (increased process quality) w25Tg + MO3-tmem88a + MO4-tmem88a ZDB-PUB-130816-37; (increased process quality) WT + MO3-tmem88a + MO4-tmem88a ZDB-PUB-130816-37

Further genes annotated to more specific terms (1):
- ids (iduronate 2-sulfatase)

Identifier: GO:0060070
Synonyms: canonical Wnt receptor signaling pathway; canonical Wnt-activated signaling pathway; Wnt receptor signaling pathway through beta-catenin; Wnt receptor signaling pathway via beta-catenin; Wnt receptor signalling pathway through beta-catenin
Parent terms: is a Wnt signaling pathway
Child terms with annotated genes: canonical Wnt signaling pathway involved in heart development (1)
